trim4
Homo sapiens, Harmonizome dataset GeneRIF Biological Term Annotations

tripartite motif containing 4. The protein encoded by this gene is a member of the tripartite motif (TRIM) family. The TRIM motif includes three zinc-binding domains, a RING, a B-box type 1 and a B-box type 2, and a coiled-coil region. The protein localizes to cytoplasmic bodies. Its function has not been identified. Alternatively spliced transcript variants that encode different isoforms have been described.[provided by RefSeq, Jul 2010] (NCBI Entrez Gene Database, 89122)

Set type: biological term
Association: gene-biological term associations from literature-supported statements describing functions of genes
Measurement: association by literature curation

Genes (7):
- ABL1 (ABL proto-oncogene 1, non-receptor tyrosine kinase)
- CALM1 (calmodulin 1)
- FGFR1 (fibroblast growth factor receptor 1)
- RIGI (RNA sensor RIG-I)
- SSBP2 (single stranded DNA binding protein 2)
- TRIM4 (tripartite motif containing 4)
- ZMYM2 (zinc finger MYM-type containing 2)
